Organism: Homo sapiens
Source: Harmonizome dataset CTD Gene-Disease Associations (part 1 of 2)
Set type: disease
Association: gene-disease associations by manual literature curation
Measurement: association by literature curation

Genes (3602):
MSMB, LPAR1, GCNT1, DAG1, SRD5A2, SRD5A1, RALBP1, HOXB13, PPP3CA, RPL12, WNT4, ZBTB7A, LAMB2, IL24, IL27, XRCC1, ELAC2, BCL2, SLC7A1, EZR, NAT2, NAT1, EAF2, SCHLAP1, TPD52L1,
HPCX, CALR, ZFHX3, DCXR, PDHA1, CDK2AP2, GNMT, NCOA2, NCOA3, NCOA1, ERG, TYMS, CTSB, CTSD, PENK, VAV3, TP63, HPC5, HPC4, HPC3, FOXP4, NRP1, GSTA1, PTHLH, CYP3A5,
SULT1E1, IGSF5, ITGB3, GADD45A, LRP2, MSR1, MUC4, KLK2, KLK3, KLK5, IGF1, THYN1, EGR1, EPCAM, NBN, COMT, IL18, IL10, SOD2, SERPINA3, ALOXE3, TTC9C, TNFRSF10A, TMEFF2, EMP3,
EMP1, TMSB4X, HPCQTL19, HSD17B1, HSD17B3, TNFRSF21, CBX1, ERCC2, SSR2, CDH13, CREG1, ARG2, H4C8, PTRH2, CTBP2, NIPAL3, SERINC3, SDF2L1, SULT2A1, DNMT1, HOXD3, HPN, ADAM9, UGT2B17, JAK2,
PRKDC, KLF6, PHGDH, UGT2B15, DNAJC10, CYP1A1, CYP2A6, HSPA1A, MXI1, AHR, PRSS8, CYP2C18, PAWR, SPOP, SERPINB10, EHF, MT2A, CST1, CST6, SELENOP, TGFA, PLAU, B2M, APC, IGFBP3,
IGFBP7, CLIC4, PRKACB, NPPA, REC8, AURKA, CAV2, CAV1, APPL2, ACE, LMTK2, NGFR, GNG5, DIABLO, HIP1, B4GALT4, CYP19A1, SULT2B1, PRNP, AGR2, ACSM3, USO1, MME, PRRX1, ERP29,
TIMP4, SIL1, LDAH, TST, GHR, STARD10, MMP9, JUP, SLC5A5, HPC6, GSK3B, FGF10, CYP2C19, NOS3, KLKP1, PARP1, BCAS1, CD82, ZBED1, ARL6IP1, FHIT, CYP7B1, CLPTM1L, GSTP1, CYP3A43,
GSTO1, EIF3H, EIF3A, TBXAS1, CBR1, ANXA1, ANXA3, ANXA4, M6PR, SSX2, FAF2, SHBG, MMP13, TCN2, AMACR, EFEMP2, HNRNPH1, EI24, LPL, GALNT3, NAGLU, ICAM1, TET2, PRDX2, ALDH1A2,
TRAF1, NPR3, CYP17A1, MAP3K7, TP53, RNASEL, ACRBP, TOP2A, FGF2, LEP, ZNF160, VEGFA, FOLH1, EZH2, ATAD3A, MC2R, P4HB, SLC22A3, RXRA, SPON2, TPP1, SURF4, GRPR, ETV1, ETV4,
TCEAL7, SP5, UXT, RNF130, PTGS2, ZFAND5, BMP7, MPO, ZFP36L2, HSP90B1, RFX6, CDKN1B, CDKN1A, IGFBP6, TUSC3, STX4, BRCA1, BRCA2, PDZK1, MTHFR, MAD1L1, DAB2IP, RLN2, MDM2, PSCA,
AOX1, ERP44, SERPINF1, MTAP, NQO1, TGFBR2, TJP3, MBTPS1, HPGD, PCDH8, ATF3, INS, ABCG5, HERPUD1, CYP1B1, IRS1, FGFR4, CXCL8, PATJ, H2BC8, SLC39A1, FBLN1, FBLN5, TGFB1, CRYL1,
SIRT1, NAGK, TNFSF10, CTNNB1, MED12, CNN3, OLFM1, APEX1, SULT1A1, HSD3B1, HSD3B2, EPHX1, TCP1, BGLAP, HIF1A, OGG1, IL17RD, IL17RC, UCP3, GSTM1, GSTM3, TMF1, VDR, PCAP, AZGP1,
RRAS, TPD52, EHBP1, LAMC1, TERC, TERT, CASP9, AKT1, DEGS1, IRAK4, SERPINE1, CAPNS1, PKP3, TIRAP, TPBG, FOXA1, FOXA3, PON1, CPNE3, PDIA3, ADRB2, DNASE1L2, PGAM2, EPS8L3, TXNDC5,
CX3CL1, UMPS, CYP2E1, DHDH, SPINK5, AKR1C3, PPARA, RFK, CLU, QARS, SLC26A4, BNIP3, EGFR, ARHGEF5, CDH1, TOM1L1, KDELR1, ST14, SPOCK1, NR3C1, CSRP1, NFE2L2, CD9, GOLGA4, ENPP5,
RAD23B, CRYAB, LDHB, GJA1, NDRG1, EIF2AK2, PLAUR, MLH1, DNAJC3, BAX, BAD, ATM, ERBB2, ERBB3, SELENOS, KLF15, NKX3-1, DNMT3B, PTEN, RAB4B, RNASE4, ACHE, RPS19, GGT1, PTPRK,
MBD2, DEFB1, VIP, CLDN9, CLDN3, CLDN7, VIM, FBXO44, PIK3CA, PIK3CD, PAK6, CALCA, HSP90AB1, GRB7, CYP3A4, CXCL12, PRKCZ, RPL10, PDZK1IP1, IL6, IL2, GSTCD, TLR6, TLR4, TLR5,
JAZF1, SSBP2, BAZ2A, GDF15, MYH14, IVNS1ABP, MIF, GREB1, PODXL, RUNX1, ESR2, ESR1, LZTS1, AR, EGF, SLC12A2, GRHPR, PSMC3IP, ID3, GSTK1, CHEK2, ADI1, NUCB2, ITPR1, IL1RN,
PGRMC1, PCDH11Y, STARD3, PLEK2, MSH3, FASLG, ASZ1, IL16, HNF1B, TXNRD2, GSTT1, MYC, CCND1, CCND2, ABO, CCHCR1, RASD1, LIFR, FOXC1, RPN2, ACSL4, TMPRSS2, CREBBP, RLIM, STMN1,
TPT1, ZIC2, HBG2, MIR21, GPX3, STAT3, PDE4D, BMPR1B, HAO1, TMOD1, HBG1, NFIC, CASP3, BIRC5, CCNB1, CDK1, PCNA, RB1, BCL2L1, CASP8, MAPK3, CCNA2, MAPK1, JUN, CDK4,
FAS, TNF, CDK2, CCNE1, H2AX, BAK1, RELA, IGF1R, CASP7, MAPK8, IL1B, ABCG2, ABCB1, IFNG, NFKB1, MKI67, MMP2, XIAP, NOS2, VCAM1, FOS, CEBPB, PGR, NFKBIA, MGMT,
CD14, CYCS, COL1A1, UGT1A1, MCL1, MAPK14, CAT, RARA, CEBPA, IGFBP4, ABCC1, CASP6, RRM2, DDIT3, TFF1, MAP2K1, TNFRSF10B, BIRC3, SPP1, HMOX1, SOD1, MCM2, THBS1, COL1A2, CDKN2A,
ODC1, SERPINB2, RAD51, PPARG, ACTA2, TNFRSF11B, NR1I2, MAP1LC3B, SP1, HSPA5, TMPO, CDC25C, CCL2, F3, IL4, FN1, E2F1, HRAS, LHB, BDNF, BIRC2, CFLAR, STC2, FSHB, SQSTM1,
CCND3, UBE2C, HSD11B2, MMP1, HSPB1, IGFBP5, MYB, GPX1, CYP1A2, BCL2L11, KLF4, BID, MAP2K6, IER3, CENPF, CDC6, KRT8, ALB, ABCC5, CDC20, ANXA2, TGFB2, COL6A3, ABCC2, TIMP1,
DDIT4, NUSAP1, CDKN2C, LTF, ALDOA, MGP, TIMP3, SLC3A2, BTG2, PPP1R15A, G6PD, ID2, CCNG2, EIF4EBP1, STAT1, DKK1, MAPK9, CD44, XRCC5, GADD45B, CCNG1, IL1A, CYP24A1, MAP2K2, SLC7A11,
F2R, FASN, SGK1, MMP3, TAGLN, RBP1, CENPA, BECN1, CCN2, LDHA, ERCC1, TP53INP1, CD38, CCNB2, GCLC, LMNB1, CPE, CREB1, HGF, RAMP1, IL1R1, ABCC3, BUB1B, SLC2A4, PTGS1,
CAPN2, MCM6, CLDN4, OLFML3, VLDLR, PMAIP1, NRIP1, SLC29A1, UNG, PRC1, CDKN1C, TIMP2, NR4A1, APP, NCOR2, PDGFRB, CASP2, IGFBP2, RAF1, LYN, RPS6KB1, SAT1, HNF4A, TUBB, LMCD1,
AIFM1, HMGB2, GSN, RGS2, RUNX2, MTOR, CYP11A1, BUB1, BIK, TRIB3, FOXO1, TSC22D3, GSR, PLAT, S100A8, CA2, CCL5, FHL2, FHL1, CYP27B1, XRCC6, APAF1, EDNRB, MAP3K1, PTK2,
PECAM1, DUSP4, S100P, ADD3, SPARC, S100A9, TPI1, AKAP12, KIF20A, INHBB, SLC2A1, GOT1, TNC, RPS6, KIF15, DHRS2, TFPI, HSPA9, HSPD1, MDK, HMGB1, SLC2A3, MAD2L1, GRB10, ACKR3,
ELF3, ITGAM, CLDN1, SESN1, TNFSF11, LDLR, RPL6, DUSP1, EEF1A1, PRKCD, RBBP4, GRB2, NEDD9, G0S2, PRKCA, SRC, PDGFRA, DCN, UGT1A8, NME1, GSTA4, TP73, MCAM, NAMPT, WNT5A,
ALCAM, PDGFA, WAS, FADD, POR, NFE2L1, HSPA8, AREG, HSD17B2, MT1X, AKT2, CDH2, TNFSF9, PIK3R1, PHLDA1, TRAF4, MTHFD2, MCM7, RACGAP1, TFPI2, DUSP10, CXCR4, INHBA, CEBPD, RRM2B,
FAM107A, SKP2, EP300, HSPA2, ABCA1, XBP1, ZFP36L1, IGF2, TXNIP, BCL3, MAP2K3, SERPINE2, KIT, GATA3, FKBP5, SFN, CKB, XRCC3, MGST1, EPB41L2, BTG1, BHLHE40, MSH6, PKM, BMP4,
SERPINH1, MKNK2, ITGB1, RRM1, FOXO3, GPT, UGT1A6, MCM4, CSF1, SMAD3, EPO, CRP, HSPA1B, ATF5, BBC3, MSH2, KRT18, ARNT, JAK1, DNAJB9, GADD45G, DDB2, SREBF1, CXCL10, SOCS3,
MT1A, ATP1B1, PTGES, CFB, REV3L, ATP2B1, TTK, CHUK, SFRP2, MYH10, KRT19, SCD, DUSP6, UHRF1, JUNB, TLR2, CRABP2, CD36, PLA2G2A, FYN, NFE2L3, TP53I3, IKBKB, FEN1, GAPDH,
SMOX, TSC2, DKK3, VEGFC, HSP90AA1, CDKN3, ACAA2, MBP, AURKB, CKS1B, CCN1, ITGA5, CCL3, GPNMB, CDC25A, GFRA1, PLK2, CASP1, PRL, ALAS1, TK1, ASPM, PLA2G4A, KIF4A, ARL4C,
CHEK1, HDAC4, PERP, AQP3, GFAP, SOX2, MFGE8, ITGA6, RBP4, KIF23, MAF, HDAC1, UGT1A10, CYP2C9, ABCC4, RFC3, CXCL14, GATA4, HES1, CALD1, RGL1, ASPH, SMC2, RUNX3, GPSM2,
INSIG1, MET, GPX2, PBK, MYBL2, ATF2, HSPA4, MMP12, MACF1, PLOD2, CDK10, CITED2, KLHL24, MT1G, GAL, KDR, LTBP2, RET, QSOX1, TM4SF1, FOSL1, SNCA, EDN1, ISG20, STAR,
FABP5, IFIT3, CDK6, TTR, STOM, GPC1, KAT2B, TOP2B, CDKN2B, GH1, WARS1, SNAI2, NOTCH1, SDC2, UCP1, RAD54L, IL4R, FAM107B, RBPMS, PSRC1, TNFRSF1A, EIF4E, CYP26A1, PLK1, IGFBP1,
TH, TFAP2C, CDK5R1, PKP2, WFDC2, BSG, UGT1A7, EFNB2, PTX3, GCLM, TNFAIP3, CCNE2, SLC16A1, POSTN, PAK1, PTPN13, GLUL, H4C3, SULF1, TFRC, MAP2K4, PLK3, HTRA1, TSHB, C3,
NPC2, LY6E, TPM1, TYMP, KPNA2, PNP, SESN2, MYLK, CSF2, RAB31, FKBP4, GBP2, SLC2A2, DAPK1, DNMT3A, DLGAP5, FABP4, UCP2, PPARGC1A, CFTR, EXT1, PCLAF, GLRX, FCGR2B, ALDH1A1,
CDC42, SELE, CA12, TMT1A, GLI1, NFKB2, SOX4, CST3, PDK1, MT3, CTSH, MELK, ESRRA, H1-0, FANCC, RGS10, NUPR1, BCAT1, ELK1, LGALS1, FANCI, DSC2, TNFRSF25, MPRIP, PLK4,
PHLDA2, KEAP1, RELB, DES, KIF2C, MCM5, RAB27B, ANTXR1, GPR137B, ENO1, ID1, LGALS3, FSHR, ERBB4, HTRA2, ASS1, YWHAE, CP, CCL20, ZFP36, ECI1, MYL1, PGK1, SPAG5, TFF3,
LCN2, LPO, DUSP2, TXNRD1, HSD11B1, SOX9, PTTG1, BCHE, HOXD8, ARG1, MAFF, MT1E, FAM20C, RGS17, OPTN, UGDH, KCTD12, NGF, RASSF1, TGFB3, AQP1, CASP4, PAM, SULF2, KRT5,
DFFA, BAG1, RPS6KA3, GJB2, COL3A1, ENC1, GRB14, FZD2, CASP12, CKM, KCNA5, WWTR1, QKI, IL11, ABL1, PCP4, MMP16, PLPP3, SRI, DUSP5, NCAPG, ANGPT1, NDC80, CD40LG, ACSL3,
ENPP2, SOD3, ME1, BSCL2, SLC39A8, PROS1, NREP, PER1, GLS, BMERB1, CKS2, IRS2, COL4A1, MAOA, LIF, GCNT3, PPP1R10, BLM, SH3YL1, PDS5B, BMAL1, MVP, PIR, MAP4, P2RX4,
CYBB, SERPINB5, ERCC5, TNFRSF1B, GRN, PER2, SLC30A1, HIPK2, CGA, TPX2, CXCL1, TJP1, LOX, HPCAL1, PMP22, RARB, NR2F2, TUBB2B, TGM2, NPM1, CXCL2, RPA3, VWF, TCF4, CHAC1,
MSMO1, ALDH1A3, PML, FANCG, EMP2, GART, SKAP2, RBBP8, RANBP1, CD24, PPIF, SORT1, SLC7A5, GAP43, XDH, HPRT1, LMNA, DPYD, MYL9, CENPE, EIF5A, FST, FABP3, DLX5, CDC14B,
DIO2, PPP1R2, H2BC5, EIF4G2, GDF10, COL2A1, UGCG, PIM1, MCM10, HSPE1, MAPT, HMGCS1, BCL6, SMAD7, MTUS1, INPP4B, TWIST1, ATF4, EPS8, F2, SERPINB1, MAPK7, NKAIN1, GPKOW, DAB2,
TRIB1, CEACAM1, UGT1A9, IDI1, TNFRSF12A, FGF1, TSC22D1, ECT2, MMP14, PRLR, SPSB1, TBL1XR1, KLF5, SELENBP1, CXCL5, TP53I11, UBL3, GJA4, RHOBTB1, PROCR, SRM, FLT1, TF, HSF1, ACLY,
VCAN, IFI30, CDCA7, MT1H, ARHGDIB, NR4A2, FBXO5, ACTG2, TNFRSF19, TPM3, ALDOC, NEK2, SLC1A5, HHIP, CENPU, BCL2L12, SCUBE2, SLC44A4, GIPC1, RBM17, DMBT1, FLNB, ALAD, BMP2, RGS16,
RORA, SMAD2, ALPL, CYP2B6, FZD5, ATXN3, ADM, TAP1, PROM1, CHI3L1, CREM, FSTL1, SRGN, HMGA2, PRSS23, FMO5, APOE, SASH1, SOCS2, KAZN, IRF1, ARHGAP10, GOLGA8A, EPB41L1, ACADVL,
GPER1, LCK, C1QA, RAD51C, SPON1, NFIL3, APOB, DHRS3, ISG15, IL6ST, FGFR3, KLF10, HADH, ALDH2, CTNND2, OCLN, H3-4, CD8A, CNN1, LTBR, PTPRG, DTYMK, FBN1, FGF7, AKR1B1,
PRDX1, NCF2, GUSB, DENND2B, SAC3D1, ITGA2, KRT17, TRIP13, ASNS, ACSL1, CD74, JUND, ERRFI1, PRDX6, EPOR, SCNN1A, DST, HDAC2, PSAT1, PLS3, EPHA4, KPNA3, GALNT10, DRAM1, TMSB15A,
PCOLCE, RSRP1, IL12B, HBP1, COL11A1, NCAM1, UBC, DNAJB4, IFIT1, MYLIP, HBEGF, CYP2S1, SLC40A1, SRXN1, FAM110B, ECHDC3, ENO2, PPAT, UBE2L6, DFFB, HSPB8, EIF4B, GBP1, LRIG1, WNT11,
EEF2, ACTB, ACO2, HSD17B10, RPS6KA1, IFIT2, MYH7, FBXO32, S100A11, CEBPG, INSR, CPT1A, PRIM2, CLIC1, MAPK11, FZD1, CACYBP, CDKN2D, STK17B, ARF1, AFP, PLSCR1, CD81, PPL, DNAJB1,
PLPP2, CYB5A, ADIPOQ, CSF1R, PHLDA3, LIG1, TM6SF1, CD40, GLUD2, NRG1, FGFR1, BNIP3L, RASA1, TFAP2A, RHOU, SP3, LGALS8, FSCN1, LAMB3, CAPG, NQO2, BIRC7, PRKCB, PITPNC1, RFC2,
LIMCH1, MMP7, LBR, SLBP, ACVR1C, PCCA, TOP1, APOA1, KLF9, CDC25B, ATP1A1, GCK, HMGCS2, IDH2, SP4, BACE2, NASP, GPRC5A, ARPC1B, E2F3, TNNC1, STAT4, GTSE1, CTH, EGR3,
ETS2, LPIN1, SERPINB8, CRABP1, NCOA7, ABCA5, UCK2, RHOA, CD68, GSTM5, NOLC1, HSD17B12, CCN3, DBF4, SLC25A5, STK39, NECTIN1, IGF2BP3, SLC15A4, DEPTOR, DVL1, FDFT1, SLC20A1, RAB40B, LPAR6,
RAB11FIP1, VASH1, CYP7A1, ROCK1, PRIM1, RAC1, POLA1, ANLN, ELOVL5, SQLE, DHFR, POLD4, ARHGAP29, TRIM24, NEXN, PTPRE, MBNL2, ELAVL1, PABPC1, ZEB1, POU5F1, HELLS, TBX3, GAD1, BCL2A1,
POMC, PCK1, EGR2, MX1, SLC31A1, RND3, MGST3, ETS1, NES, RPSA, GHRH, PFDN5, TSPAN5, INHA, CDK5, CADPS2, FXYD3, ACP3, RSAD2, ABCD3, MOK, HSPB2, FAM110C, FERMT1, ST6GALNAC5,
STAT5A, ALOX5AP, LHCGR, IDH1, GEM, ATRX, MR1, CD302, KIF14, CIT, RFTN1, MATK, IFNAR2, INSIG2, AHCYL1, CD53, DHX9, FOXP3, COX17, ZYX, DLK1, IFRD1, NR1H3, KRAS, CAMK2A,
MARCKS, GNRH1, MT1F, SHMT1, PDLIM1, PPM1D, CTSK, COL18A1, MYCN, DBI, SNAI1, EIF5, ACP5, PTPN11, COL5A1, IL23A, HOXA10, HNRNPM, AMFR, PTP4A1, MT-CO1, EXOSC2, CYLD, SLC26A2, CD58,
PTPN1, KIF11, MN1, STK17A, SPRY1, SYNCRIP, RND1, NHERF1, FANCD2, S100G, ID4, ALDH3A1, HSD17B4, NOS1, AGT, GSS, HNRNPL, HMMR, SLC1A3, MAPK12, CXCL9, CSE1L, SYNJ2, CLGN, MXD1,
KIF1B, GMNN, S1PR1, NCAPG2, BAMBI, ATP6V1A, EIF4A1, IRF9, NMI, RBM24, MALT1, RETREG1, CRIM1, HSPH1, AIF1L, PTPRR, TMEM47, GPAM, DGAT2, COL6A1, APOD, AK4, MUC1, HNRNPA2B1, LTB,
GSTA2, IL5, NID2, PDP1, SIAH2, EFHD1, TSKU, GULP1, EIF2S2, TRIB2, BCR, OXCT1, HEPH, SDCBP, RHOQ, PTPRO, PELI1, TYROBP, PTPN6, OXTR, STIP1, NR1I3, ATP7A, SOCS1, MEIS2,
EIF4EBP2, NPTX2, COL15A1, MAP2, S100A10, CDH11, RACK1, IER5, IFITM1, SLC6A14, MT1M, COQ7, KRT80, ADCY7, GAB1, FRZB, LTBP1, TACSTD2, SEMA3C, SLC22A5, MAP3K8, TUBB6, RAN, RAD50, PCK2,
TMEM156, PGD, EFEMP1, PA2G4, TUBA4A, ATG5, PIK3C2A, PELO, LGR5, PDLIM3, ELOVL1, HK2, ADAMTS1, PPIA, ATP5PO, FBLN2, CCPG1, FNBP1, VASP, LIG4, NCF1, ZNF395, CTPS1, TMEM117, CD59,
NCAPH, TRAF2, P4HA1, TAT, S100A6, HNRNPU, HDAC5, IFIH1, PMEPA1, DICER1, CDC27, G2E3, FGD4, APOBEC3B, CD55, HAL, HSPA4L, KCNN4, LAMP2, SHCBP1, TOB1, ANXA5, ABCG1, FOSL2, ACACA,
ITGA3, PPIB, FOXO4, PADI2, DDIT4L, KDELR3, PDK4, THRB, TNFRSF10C, DZIP1, GPR83, PCSK9, WDR1, CKAP2, TRADD, EEF1G, BARD1, SLIT3, CCN4, NRN1, KLF13, TMEM97, IL7, TFF2, FTH1,
MATN3, SYP, TGIF1, SCARB2, CLDN5, CASP10, ITGB5, NOX1, XPC, NUF2, TFDP1, SHH, AKAP9, ACO1, GSTT2, IL1R2, NUCKS1, SLC25A30, BCO1, MRPL49, SLC39A11, ERC2, IFI6, ZNF552, DYNC1H1,
PSD3, ARAP2, BMI1, CDC42BPA, PLEKHA2, PLA2G7, SLC27A2, GRK5, ANK3, CSNK2A2, H2BC21, CDA, MT-CO2, APLP2, ANGPTL4, NOX4, RAD51AP1, ATP5F1A, LBP, WT1, E2F8, MPHOSPH9, SNRPE, CRYBG1, CSTA,
CPD, TRAF3, TACC1, ATXN1, KRT23, CAMP, MYOF, YAP1, VPS8, ZNF503, PSMB4, CDT1, PTGER2, SORBS1, EEIG1, CXADR, RFC5, LRIG3, PGM1, SGMS1, HIGD1A, SLC43A1, MFAP2, TAOK3, IFNA1,
MBNL3, RERG, BCL10, NAIP, GINS1, ECH1, VDAC1, FOXM1, KITLG, ALOX5, EBP, AHRR, MAPKAPK2, PSAP, HAS2, ATR, PDCD4, BAG3, CFD, RXRB, COCH, FNDC3B, XAF1, PIGR, PAK2,
NGEF, H19, CHAF1A, APLN, NIBAN1, ACADM, EIF2AK3, MAP3K5, NUP107, RASEF, ELMO2, MRPL33, UBE2J1, CITED4, TRERF1, GALNT7, IDS, SCD5, CCNF, GPX4, COL12A1, LXN, EIF4G1, H2AC6, PALLD,
STAT2, OIP5, B4GALT1, ADAMTS5, GSPT1, CTSS, NEFM, LITAF, NCOR1, PROC, PKD2L1, TACC3, CD47, PCBP3, PRKCE, SFRP4, WDR4, SALL1, PKD2, TRIM22, IL32, NELL2, MKLN1, NDUFV1, COX5A

Set: Prostatic Neoplasms
Link: http://ctdbase.org/detail.go?type=disease&acc=MESH:D011471
